# positive regulation of hydrolase activity

Organism: Pseudomonas aeruginosa PAO1
Source: Gene Ontology annotations
Aspect: biological process
Evidence codes: IDA direct assay; IMP mutant phenotype

Any process that activates or increases the frequency, rate or extent of hydrolase activity, the catalysis of the hydrolysis of various bonds.

Genes annotated directly (3):
- amiR (aliphatic amidase regulator): involved in, IMP PMID:2513374
- gbuR (protein GbuR): involved in, IMP PMID:12029055
- gpuR (transcriptional activator GpuR): involved in, IDA PMID:16339950

Further genes annotated to more specific terms (1):
gbdR

Identifier: GO:0051345
Synonyms: hydrolase activator; up regulation of hydrolase activity; up-regulation of hydrolase activity; upregulation of hydrolase activity
Parent terms: is a positive regulation of catalytic activity; is a regulation of hydrolase activity
Child terms with annotated genes: positive regulation of phosphatase activity (1); positive regulation of lipase activity (1)
